Organism: Homo sapiens
Source: Harmonizome dataset PFOCR Pathway Figure Associations 2024
Set type: pathway
Association: protein-pathway associations extracted from figures in published literature
Measurement: association by literature curation

Genes (11):
- IFNAR1 (interferon alpha and beta receptor subunit 1)
- IFNAR2 (interferon alpha and beta receptor subunit 2)
- IRF3 (interferon regulatory factor 3)
- IRF7 (interferon regulatory factor 7)
- IRF9 (interferon regulatory factor 9)
- JAK1 (Janus kinase 1)
- MTOR (mechanistic target of rapamycin kinase)
- STAT1 (signal transducer and activator of transcription 1)
- STAT2 (signal transducer and activator of transcription 2)
- STAT3 (signal transducer and activator of transcription 3)
- TYK2 (tyrosine kinase 2)

Gene list: PMC10975235__F2
Type I IFN signaling (Pathway Figure Optical Character Recognition, )
Study: PMC10975235
Link: https://pfocr.wikipathways.org/figures/PMC10975235__F2.html
